malaria
Rattus norvegicus, Rat Genome Database disease ontology annotations

A parasitic protozoa infectious disease characterized as a vector-borne infectious disease caused by the presence of protozoan parasites of the genus Plasmodium in the red blood cells, transmitted from an infected to an uninfected individual by the bite of anopheline mosquitoes, and characterized by periodic attacks of chills and fever that coincide with mass destruction of blood cells and the release of toxic substances by the parasite at the end of each reproductive cycle.

Identifier: DOID:12365
Synonyms: ICAM1-RELATED CONDITION; induced malaria; MALS; marsh fever; NCR3-RELATED CONDITION; NOS2-RELATED CONDITION
Parent terms: is a parasitic infectious disease; is a parasitic protozoa infectious disease
Child terms with annotated genes: Plasmodium vivax malaria (2); Plasmodium falciparum malaria (19); cerebral malaria (13); Malarial Anemia (3)
Evidence codes: IEP expression pattern; ISO sequence orthology; ISS sequence or structural similarity

Genes annotated directly (53):
- Abcb1a (ATP binding cassette subfamily B member 1A): ISO PMID:19331170 | susceptibility, ISO PMID:28422980 | treatment, ISO PMID:17015054; ISO PMID:28934955
- Ace (angiotensin I converting enzyme): severity, ISO PMID:31234939
- Ackr1 (atypical chemokine receptor 1 (Duffy blood group)): ISO from CTD; ISO from OMIM; ISO from ClinVar PMID:25741868
- Aicda (activation-induced cytidine deaminase): ISO PMID:27980783
- Apoe (apolipoprotein E): ISO PMID:24116184
- Cbs (cystathionine beta synthase): susceptibility, ISO PMID:27198213
- Cd163 (CD163 molecule): exacerbates, ISO PMID:22290142 | severity, ISO PMID:18632918
- Cd1d1 (CD1d1 molecule): ameliorates, ISO PMID:12938235 | exacerbates, ISO PMID:24703850
- Cd36 (CD36 molecule): ISO from CTD; ISO from OMIM; ISO from ClinVar PMID:25741868
- Cd40 (CD40 molecule): severity, ISO PMID:11485931
- Cd40lg (CD40 ligand): severity, ISO PMID:11485931
- Cd68 (Cd68 molecule): ISO from CTD PMID:26216124
- Cish (cytokine inducible SH2-containing protein): ISO from CTD | susceptibility, ISO from OMIM
- Crp (C-reactive protein): ISO from CTD PMID:8730300
- Ctla4 (cytotoxic T-lymphocyte-associated protein 4): disease progression, ISO PMID:28892065 | treatment, ISO PMID:28892065
- Epha2 (Eph receptor A2): ISO from CTD PMID:26612952
- Ephb2 (Eph receptor B2): ISO PMID:25784101
- Ephb3 (Eph receptor B3): IEP PMID:25784101
- Ephb6 (Eph receptor B6): ISO PMID:25784101
- Fcgr2a (Fc gamma receptor 2A): ISO from CTD; ISO PMID:19965803 | susceptibility, ISO from OMIM
- Fcgr2b (Fc gamma receptor 2B): ISO from CTD; ISS from MouseDO | susceptibility, ISO from OMIM
- Foxp3 (forkhead box P3): ISO PMID:19338000 | disease progression, ISO PMID:16169501
- G6pd (glucose-6-phosphate dehydrogenase): ISO from CTD; ISO from OMIM; ISO from ClinVar PMID:10571945; 1 more | severity, ISO PMID:24615128 | susceptibility, ISO PMID:25015414
- Gypa (glycophorin A): ISO from CTD; ISO from OMIM
- Gypc (glycophorin C): ISO from CTD; ISO from OMIM; ISO from ClinVar PMID:25741868
- Hbb-b1 (hemoglobin, beta adult major chain): ISO from CTD; ISO from OMIM; ISO from ClinVar PMID:10846826 | resistance, ISO PMID:11001883
- Hp (haptoglobin): ISO from CTD PMID:16597321
- Icam1 (intercellular adhesion molecule 1): ISO from CTD; ISO from ClinVar PMID:25741868; ISS from MouseDO | susceptibility, ISO from OMIM
- Il1rl1 (interleukin 1 receptor-like 1): ISO PMID:28359899
- Il21 (interleukin 21): exacerbates, ISO PMID:25763578
- Il27 (interleukin 27): ISO PMID:24522137 | ameliorates, ISO PMID:26968425
- Il33 (interleukin 33): ISO PMID:28359899
- Kir3dl1 (killer cell immunoglobulin like receptor, three Ig domains and long cytoplasmic tail 1): severity, ISO PMID:21889618
- Ltbr (lymphotoxin beta receptor): ISO from CTD PMID:15788153
- Mir122 (microRNA 122): treatment, ISO PMID:28123381
- Mir142 (microRNA 142): treatment, ISO PMID:28123381
- Mirlet7a1 (microRNA let-7a-1): treatment, ISO PMID:28123381
- Mirlet7c-1 (microRNA let-7c): treatment, ISO PMID:28123381
- Mki67 (marker of proliferation Ki-67): ISO PMID:21931708
- Ncr3 (natural cytotoxicity triggering receptor 3): ISO from CTD; ISO from ClinVar | susceptibility, ISO from OMIM
- Nos2 (nitric oxide synthase 2): ISO from CTD; ISO from OMIM; ISO from ClinVar PMID:25741868
- Pklr (pyruvate kinase L/R): ISS from MouseDO | susceptibility, ISO PMID:14595440; ISO PMID:20377593
- Prf1 (perforin 1): ISO PMID:21525386
- Procr (protein C receptor): disease progression, ISO PMID:27671831
- Scn8a (sodium voltage-gated channel alpha subunit 8): ISO from ClinVar PMID:25741868
- Slc19a1 (solute carrier family 19 member 1): ISO PMID:27198213
- Slc4a1 (solute carrier family 4 member 1 (Diego blood group)): ISO from CTD; ISO from OMIM; ISO from ClinVar PMID:10745622
- Spp1 (secreted phosphoprotein 1): ISO PMID:16552072
- Tbx21 (T-box transcription factor 21): ISO PMID:19338000
- Tirap (TIR domain containing adaptor protein): ISO from OMIM; ISO from CTD PMID:17322885; ISO from ClinVar PMID:25741868
- Tnf (tumor necrosis factor): ISO from CTD; ISO from ClinVar PMID:12759288 | susceptibility, ISO from OMIM; ISO PMID:10369255
- Trem1 (triggering receptor expressed on myeloid cells 1): severity, ISO PMID:27671831
- Tslp (thymic stromal lymphopoietin): ISO PMID:28955823

Genes annotated directly: ISO from ClinVar (6):
- Arsi (arylsulfatase family, member I)
- Cfap276 (cilia and flagella associated protein 276)
- Kitlg (KIT ligand)
- Myh10 (myosin heavy chain 10)
- Nme3 (NME/NM23 nucleoside diphosphate kinase 3)
- Spatc1l (spermatogenesis and centriole associated 1-like)

Genes annotated directly: ISS from MouseDO (4):
Ifng, Hmox1, Ank1, Aqp4

Further genes annotated to more specific terms (24):
Cast Clec12a Jak3 Ccl4 Mir146a Cyp2c6 Nrg1 RT1-Bb Fas Bsg Pik3cg Abo Il10 Lta Ace2 Prkaa2 Mbl2 Clec11a Adamts13 Tlr9 Il13 Gstp1 Fcgr3a Tnfrsf1b
